GO term: enoyl-[acyl-carrier-protein] reductase (NADPH) activity
Species: Xenopus laevis
Database: Gene Ontology annotations
Description: Catalysis of the reaction: a 2,3-saturated acyl-[ACP] + NADP+ = a (2E)-enoyl-[ACP] + H+ + NADPH.
Identifier: GO:0141148
Parent terms: is a enoyl-[acyl-carrier-protein] reductase [NAD(P)H] activity
Aspect: molecular function
Evidence codes: IEA electronic annotation

Genes annotated directly: enables, IEA (4):
- fasn.L (fatty acid synthase L homeolog)
- mecr.L (mitochondrial trans-2-enoyl-CoA reductase L homeolog)
- mecr.S (mitochondrial trans-2-enoyl-CoA reductase S homeolog)
- XB5816429.L (provisional ortholog of mitochondrial trans-2-enoyl-CoA reductase L homeolog)
